Organism: Homo sapiens
Source: Harmonizome dataset HMDB Metabolites of Enzymes
Set type: metabolite
Association: protein-metabolite associations by manual literature curation
Measurement: association by literature curation

Genes (34):
PNLIPRP1, APOA4, CPT1B, LIPC, APOA5, PNPLA4, CES1, MOGAT1, CD36, CPT2, APOE, LIPE, MGLL, CETP, P4HB, LPL, MTTP, SLC27A1, APOA1, LIPF, APOC3, MOGAT3, CEL, CPT1A, LIPA,
PNPLA3, PNLIP, APOB, DGAT1, MOGAT2, PLB1, DGAT2, PNLIPRP2, LIPG

Gene list: TG(22:4(7Z,10Z,13Z,16Z)/16:0/22:6(4Z,7Z,10Z,13Z,16Z,19Z))
Link: http://www.hmdb.ca/metabolites/HMDB54665
